Organism: Mus musculus
Source: Alliance of Genome Resources curated wild-type expression
Aspect: anatomical structure

Genes expressed here (62):
- Akr1a1 (aldo-keto reductase family 1, member A1): (TS21, RNA in situ) PMID:10842086; (TS20, RNA in situ) PMID:10842086
- Bambi (BMP and activin membrane-bound inhibitor): (TS21, RNA in situ) PMID:11165491
- Bmp2 (bone morphogenetic protein 2): (TS20, RNA in situ) PMID:8698813; (TS20, RNA in situ) PMID:16207730
- Bmp4 (bone morphogenetic protein 4): (TS20, RNA in situ) PMID:8698813
- Bmp7 (bone morphogenetic protein 7): (TS20, RNA in situ) PMID:8698813; (TS20, RNA in situ) PMID:8792608
- Ccn1 (cellular communication network factor 1): (TS21, immunohistochemistry) PMID:9441684
- Ccn4 (cellular communication network factor 4): (TS21, RNA in situ) PMID:19185060
- Cdh5 (cadherin 5): (TS23, RNA in situ) PMID:33347679
- Creb5 (cAMP responsive element binding protein 5): (TS20, RNA in situ) PMID:15509224
- Ctnnb1 (catenin beta 1): (TS22, immunohistochemistry) PMID:24161848
- Dach1 (dachshund family transcription factor 1): (TS20, RNA in situ) PMID:11025202
- Dbx2 (developing brain homeobox 2): (TS20, RNA in situ) PMID:33497014
- Dcc (DCC netrin 1 receptor): (TS21, RNA in situ) PMID:12351186; (TS20, RNA in situ) PMID:12351186
- Dkk1 (dickkopf WNT signaling pathway inhibitor 1): (TS21, RNA in situ) PMID:19185060
- Dkk2 (dickkopf WNT signaling pathway inhibitor 2): (TS20, RNA in situ) PMID:19185060; (TS21, RNA in situ) PMID:19185060
- Dync1i2 (dynein cytoplasmic 1 intermediate chain 2): (TS20, RNA in situ) PMID:10049579
- Gas1 (growth arrest specific 1): (TS22, RNA in situ) PMID:11231094
- Gdf11 (growth differentiation factor 11): (TS21, RNA in situ) PMID:10072786; (TS20, RNA in situ) PMID:10072786; 1 more
- Gdf5 (growth differentiation factor 5): (TS21, RNA in situ) PMID:9012517
- Gli2 (GLI-Kruppel family member GLI2): (TS20, RNA in situ) PMID:9006072
- Gli3 (GLI-Kruppel family member GLI3): (TS20, RNA in situ) PMID:9006072; (TS21, RNA in situ) PMID:9073443
- Hmgn1 (high mobility group nucleosomal binding domain 1): (TS22, immunohistochemistry) PMID:16382150; (TS21, RNA in situ) PMID:16382150; 1 more
- Hoxa11 (homeobox A11): (TS20, knock-in reporter) PMID:18942146
- Hoxa13 (homeobox A13): (TS21, RNA in situ) PMID:15342482
- Hoxa5 (homeobox A5): (TS20, RNA in situ) PMID:10030592
- Hoxd13 (homeobox D13): (TS21, immunohistochemistry) PMID:24161848; (TS22, RNA in situ) PMID:24161848; 1 more
- Igfbp2 (insulin-like growth factor binding protein 2): (TS20, RNA in situ) PMID:9685224; (TS21, RNA in situ) PMID:9685224
- Igfbp3 (insulin-like growth factor binding protein 3): (TS21, RNA in situ) PMID:9685224
- Irx3 (Iroquois related homeobox 3): (TS21, RNA in situ) PMID:11520674; (TS22, RNA in situ) PMID:11520674
- Irx5 (Iroquois homeobox 5): (TS22, RNA in situ) PMID:11520674; (TS21, RNA in situ) PMID:11520674
- Irx6 (Iroquois homeobox 6): (TS21, RNA in situ) PMID:11520674; (TS22, RNA in situ) PMID:11520674
- Jazf1 (JAZF zinc finger 1): (TS20, RNA in situ) PMID:15509224
- Klf6 (Kruppel-like transcription factor 6): (TS21, RNA in situ) PMID:11472850; (TS20, RNA in situ) PMID:11472850
- Lsamp (limbic system-associated membrane protein): (TS21, RNA in situ) PMID:39349721
- Meis2 (Meis homeobox 2): (TS22, RNA in situ) PMID:25861444; (TS21, RNA in situ) PMID:25861444
- Msx1 (msh homeobox 1): (TS20, RNA in situ) PMID:8792608; (TS22, RNA in situ) PMID:1680375
- Msx2 (msh homeobox 2): (TS20, RNA in situ)
- Ndrg3 (N-myc downstream regulated gene 3): (TS20, RNA in situ) PMID:10581191
- Negr1 (neuronal growth regulator 1): (TS21, RNA in situ) PMID:39349721; (TS20, RNA in situ) PMID:39349721
- Osr1 (odd-skipped related transcription factor 1): (TS21, RNA in situ) PMID:16554187
- Pcsk6 (proprotein convertase subtilisin/kexin type 6): (TS20, RNA in situ) PMID:8698813
- Por (cytochrome p450 oxidoreductase): (TS20, RNA in situ) PMID:10633870
- Prickle1 (prickle planar cell polarity protein 1): (TS20, RNA in situ) PMID:23913870
- Rara (retinoic acid receptor, alpha): (TS21, immunohistochemistry) PMID:9240560
- Rarb (retinoic acid receptor, beta): (TS21, immunohistochemistry) PMID:9240560; (TS22, RNA in situ) PMID:2556642
- Ror2 (receptor tyrosine kinase-like orphan receptor 2): (TS22, RNA in situ) PMID:14745966; (TS20, RNA in situ) PMID:14745966
- Slit2 (slit guidance ligand 2): (TS23, RNA in situ) PMID:33347679; (TS20, RNA in situ) PMID:10349621; 3 more
- Slit3 (slit guidance ligand 3): (TS22, RNA in situ) PMID:33347679; (TS23, RNA in situ) PMID:33347679
- Tbx2 (T-box 2): (TS20, RNA in situ) PMID:23633963
- Tbx3 (T-box 3): (TS20, RNA in situ) PMID:23633963
- Tmem119 (transmembrane protein 119): (TS21, RNA in situ) PMID:20025746
- Tmem26 (transmembrane protein 26): (TS20, RNA in situ) PMID:21980401
- Ube2i (ubiquitin-conjugating enzyme E2I): (TS20, RNA in situ) PMID:11025202
- Unc5b (unc-5 netrin receptor B): (TS20, RNA in situ) PMID:12351186; (TS21, RNA in situ) PMID:12351186
- Unc5c (unc-5 netrin receptor C): (TS20, RNA in situ) PMID:12351186; (TS21, RNA in situ) PMID:12351186
- Wif1 (Wnt inhibitory factor 1): (TS21, RNA in situ) PMID:19185060
- Wnt2b (wingless-type MMTV integration siteWNT): (TS21, RNA in situ) PMID:19185060
- Wnt4 (WNT family member 4): (TS21, RNA in situ) PMID:19185060
- Wnt5a (WNT family member 5A): (TS21, RNA in situ) PMID:24161848; (TS22, RNA in situ) PMID:24161848
- Wrnip1 (Werner helicase interacting protein 1): (TS23, RNA in situ) PMID:21267068
- Wt1 (WT1 transcription factor): (TS20, RNA in situ) PMID:10349631
- Zic5 (zinc finger protein of the cerebellum 5): (TS20, RNA in situ) PMID:11044622

Further genes annotated to more specific terms (6):
- Tbx5 (T-box 5)
- Sgk1 (serum/glucocorticoid regulated kinase 1)
- Nell2 (NEL-like 2)
- Galnt9 (polypeptide N-acetylgalactosaminyltransferase 9)
- Sall1 (spalt like transcription factor 1)
- Lrrtm1 (leucine rich repeat transmembrane neuronal 1)

Structure: forelimb interdigital region mesenchyme
Identifier: EMAPA:32653
Parent terms: is a hand mesenchyme; is a limb interdigital region mesenchyme; part of forelimb interdigital region
Child terms with annotated genes: interdigital region between forelimb digits 1 and 2 mesenchyme (5); interdigital region between forelimb digits 2 and 3 mesenchyme (3); interdigital region between forelimb digits 3 and 4 mesenchyme (4); interdigital region between forelimb digits 4 and 5 mesenchyme (6)
